Organism: Homo sapiens
Source: DisGeNET, all sources
Class: Disease or Syndrome

Score 0.3 or more (30):
- NDUFS4 (NADH:ubiquinone oxidoreductase subunit S4)
- NDUFS6 (NADH:ubiquinone oxidoreductase subunit S6)
- NDUFA1 (NADH:ubiquinone oxidoreductase subunit A1)
- NDUFV1 (NADH:ubiquinone oxidoreductase core subunit V1)
- NDUFS1 (NADH:ubiquinone oxidoreductase core subunit S1)
- NDUFS2 (NADH:ubiquinone oxidoreductase core subunit S2)
- NUBPL (NUBP iron-sulfur cluster assembly factor, mitochondrial)
- NDUFB3 (NADH:ubiquinone oxidoreductase subunit B3)
- NDUFS3 (NADH:ubiquinone oxidoreductase core subunit S3)
- FOXRED1 (FAD dependent oxidoreductase domain containing 1)
- NDUFAF5 (NADH:ubiquinone oxidoreductase complex assembly factor 5)
- NDUFAF2 (NADH:ubiquinone oxidoreductase complex assembly factor 2)
- NDUFB9 (NADH:ubiquinone oxidoreductase subunit B9)
- NDUFS8 (NADH:ubiquinone oxidoreductase core subunit S8)
- NDUFV2 (NADH:ubiquinone oxidoreductase core subunit V2)
- NDUFAF3 (NADH:ubiquinone oxidoreductase complex assembly factor 3)
- NDUFAF4 (NADH:ubiquinone oxidoreductase complex assembly factor 4)
- NDUFAF1 (NADH:ubiquinone oxidoreductase complex assembly factor 1)
- NDUFA11 (NADH:ubiquinone oxidoreductase subunit A11)
- NDUFS7 (NADH:ubiquinone oxidoreductase core subunit S7)
- MT-ND2 (mitochondrially encoded NADH dehydrogenase 2)
- NDUFB11 (NADH:ubiquinone oxidoreductase subunit B11)
- NDUFA6 (NADH:ubiquinone oxidoreductase subunit A6)
- NDUFB8 (NADH:ubiquinone oxidoreductase subunit B8)
- MT-ND1 (mitochondrially encoded NADH dehydrogenase 1)
- MT-ND3 (mitochondrially encoded NADH dehydrogenase 3)
- NDUFB10 (NADH:ubiquinone oxidoreductase subunit B10)
- TIMMDC1 (translocase of inner mitochondrial membrane domain containing 1)
- TMEM126B (transmembrane protein 126B)
- ELAC2 (elaC ribonuclease Z 2)

Score 0.1 to 0.3 (4):
- AIFM1 (apoptosis inducing factor mitochondria associated 1)
- SLC25A10 (solute carrier family 25 member 10)
- MT-ND4 (mitochondrially encoded NADH dehydrogenase 4)
- NDUFA13 (NADH:ubiquinone oxidoreductase subunit A13)

Score below 0.1, mostly text-mined (6):
RPS6KB1, STXBP1, SIRT3, GDAP1, NDUFAF6, FMN1

Disease: MITOCHONDRIAL COMPLEX I DEFICIENCY
UMLS: C1838979
